microRNA set: GSTM2
Species: Homo sapiens
Database: miEAA, miRTarBase mature

microRNAs (1):
hsa-miR-181a-5p
